Organism: Danio rerio
Source: FishEnrichr library Phenotype GeneRIF Predicted zscore
Set type: genes predicted for the term from their co-expression with genes already linked to it

Genes (61):
gdf3, kdm1a, vox, snw1, dla, bmp7a, ccnd1, id1, stm, ezh2, ddx39ab, aplnra, noto, pou5f3, tdgf1, akap12b, cxcr4a, chd7, mych, dlx1a, vrtn, slit1a, sox3, dvl2, lfng,
igf2bp1, vangl2, cdt1, tbx16, apela, brd2a, hdac1, esco2, evx2, has2, rac1a, pnrc2, sall4, gsc, pou3f2b, kif7, pcdh18b, nipblb, prdm1a, nr2f1a, sox5, fzd7b, vgll4l, asb11, smarca4a,
six3a, hcfc1a, smo, mab21l2, sae1, ctcf, pbx4, ctnnb1, otpb, dkc1, elavl1a

Gene list: optic nerve formation
